Organism: Homo sapiens
Source: Harmonizome dataset HMDB Metabolites of Enzymes
Set type: metabolite
Association: protein-metabolite associations by manual literature curation
Measurement: association by literature curation

Genes (9):
ABCB1, ADRA1A, ADRA1B, ADRA1D, CYP2C19, CYP2D6, KCNH2, KCNH6, KCNH7

Gene set: Doxazosin
A member of the class of quinazolines that is quinazoline substituted by an amino group at position 4, methoxy groups at positions 6 and 7 and a piperazin-1-yl group at position 2 which in turn is substituted by a 2,3-dihydro-1,4-benzodioxin-2-ylcarbonyl group at position 4. An antihypertensive agent, it is used in the treatment of high blood pressure. (Chemical Entities of Biological Interest Ontology, CHEBI_4708)
Link: http://www.hmdb.ca/metabolites/HMDB14728
